Joubert syndrome 5
Homo sapiens, Rat Genome Database disease ontology annotations

A Joubert syndrome that has material basis in mutation in the CEP290 gene on chromosome 12q21.

Identifier: DOID:0111000
Synonyms: JBTS5
Parent terms: is a Joubert syndrome; is a ocular motility disease; is a kidney disease; is a Muscle Hypotonia
Evidence codes: EXP inferred from experiment; IAGP association of genotype and phenotype; ISS sequence or structural similarity

Genes annotated directly (1):
- CEP290 (centrosomal protein 290): EXP from CTD; IAGP from ClinVar; IAGP from OMIM; 18 more
